Organism: Homo sapiens
Source: ChEA3 tissue library, retina
Content: genes co-expressed with the factor in samples of this tissue

Co-expressed genes (300):
TNIP2, TNFRSF12A, YDJC, PVR, INO80E, IKBKGP1, CAPN15, SHMT2, KRT8, IRAK1, REEP4, ARPC1B, DYNLT4, PLOD3, CTU1, TELO2, FADD, MRPL4, LIME1, TRMT61A, SLC2A4RG, RRP12, SNRPB, ARHGEF1, ZBTB45P1,
TRIP6, GRK6, TOR1A, KCTD5, TSSK6, RPS6KA4, IER5, IFRD2, CARD11, PLEKHH3, TREX2, UBE2S, PPP4C, TXNRD1, MAP2K3, SPINDOC, MRPS12, CDKN2A, GTPBP6, TPD52L2, AL021546.6, DHX37, TRADD, PHGDH, CCDC137,
TK1, DDX54, FBXL8, TIMM44, EBNA1BP2, KRT8P9, PDF, H2AX, TMEM165, ABHD17A, SERPINH1P1, CD151, EFHD2, DECR2, EVA1A, CCM2, MED22, RASSF7, RPL13P12, RP11-134G8.6, WDR46, KRT8P22, REXO2, ABHD16B, CCNQ,
PROCR, EIF2S2, RP4-583P15.15, DVL1, E2F4, TWIST1, RP11-196G11.1, CHIC2, MSNP1, ARPC5L, AXIN1, AC139143.2, NOP16, SIRT6, NUBP2, EIF6, RP11-74C1.2, RNF166, BANF1P3, PNPLA2, AC091492.2, YKT6, C19orf48P, CTD-2666L21.2, PFN1P1,
DAPK3, RPS9P1, EMC8, MRPL17, ARFGAP1, ATG101, CEBPB, CLIC1, KRT8P36, KMT5AP1, HES7, ENTPD6, TOMM34, UBE2SP2, WBP1LP2, PLEKHN1, RPS2P46, SLC52A2, CTA-351J1.1, NKX2-1, MED10, CARS1, NIBAN2, SLC10A3, MAPK9,
HGH1, MRPL49, RP11-169K16.8, BOLA2, ALYREF, RNASEK-C17orf49, CCDC102A, IPO8P1, HPS6, TEDC1, NTMT1, BUD31, MRPS34, BRMS1, SDCBP2, KRT18P27, RPL3P1, RP11-12M9.4, PKD1P1, MYDGF, AP1S1, GPX1P1, GPR176, DCUN1D5, EVA1B,
CHCHD2P8, TXN, ELMO3, TUBB6, SYDE1, GAPDHP58, DGKQ, EIF4EBP1, AVEN, METRN, RPS2P2, ACTBP2, KRT8P3, AC004692.5, UAP1, RP11-324J13.1, DTYMK, PYCR1, RPS2P48, PELO, RP3-342P20.2, SIRT7, ITPA, RPSAP3, KRT18P8,
TUBA1C, CDH4, DOHH, CCDC74BP1, RPS2P7, KRT8P14, DKK1, KRT8P37, CH17-12M21.1, RHOC, CTD-2063L20.1, AMDHD2, GRK2, RP5-878I13.1, RPL12P33, RP11-977G19.10, C17orf67, RP11-183G22.1, RPL13, AC004967.7, RPL12P19, CLCF1, DNAAF5, RP11-778D9.4, RP11-193H5.2,
AC073072.7, ZNF598, ACOT9, LZTS2, RPS7P14, AJUBA, CD59, RPL35P1, ACTG1P19, SLC5A2, AC090498.1, GFER, POC1A, NELFE, BIRC5, VASP, KRT18P10, RPL10P1, ULBP2, RPL21P4, RPSAP4, FAUP1, MRTO4, LDHAP4, RP11-465N4.2,
GNB2, KRT8P10, CNN2P4, PSAT1, RPUSD1, PSAT1P1, KRT8P50, SELENOH, KRT8P8, BORCS8-MEF2B, VAMP5, RP11-887P2.3, CENPB, HSPB1, CHLSN, FBXO17, RP11-553P9.1, UCN, RP11-321N4.5, CTTN, SPATA2L, KB-1683C8.1, RP11-209A2.1, KRT8P5, PHLDA3,
HMBS, LSM4, UBL4A, TEX101, NIP7, RAB35, GIPC1, ADAT3, RP11-178L8.4, PPP1R14B, CTD-2086L14.1, PKMP1, PPIAL4F, KRT8P13, PMAIP1, PPM1F, EEF1A1P4, ACTG1P11, ACTG1P2, RP11-5A19.5, GAPDHP24, AL772307.1, YIF1B, RAB43, LDHAP7,
RPL7P26, RPL7P19, YARS2, GSTO1, YY2, G0S2, MRPL52, RPL3P7, TREH, CTC-260F20.3, SLC35A2, RPL5P5, FLNC, GAPDHP31, DGKZ, RP11-561B11.1, TIMM8A, NOC4L, RPL3P5, OAZ1, PSMC3, APMAP, UQCC4, ADISSP, AC005795.1

Transcription factor: MAFK (MAF bZIP transcription factor K)
